Transcription factor: Heyl (hairy/enhancer-of-split related with YRPW motif-like)
Species: Mus musculus
Database: TFLink, small-scale evidence

Targets (1):
- Nppa (natriuretic peptide type A): inferred by curator [TRRUST]; PMID 16199874, 29087512
